Carcinoma, Basal Cell
Homo sapiens, Harmonizome dataset HuGE Navigator Gene-Phenotype Associations

Set type: phenotype
Association: gene-phenotype associations by automated GWAS curation
Measurement: genetic association by text-mining

Genes (104):
- ACE (angiotensin I converting enzyme)
- ARHGEF10L (Rho guanine nucleotide exchange factor 10 like)
- ASIP (agouti signaling protein)
- ATRN (attractin)
- BCCIP (BRCA2 and CDKN1A interacting protein)
- BRAF (B-Raf proto-oncogene, serine/threonine kinase)
- BRCA1 (BRCA1 DNA repair associated)
- BRCA2 (BRCA2 DNA repair associated)
- CAT (catalase)
- CCND1 (cyclin D1)
- CDKN1A (cyclin dependent kinase inhibitor 1A)
- CDKN2A (cyclin dependent kinase inhibitor 2A)
- CDKN2B (cyclin dependent kinase inhibitor 2B)
- CLPTM1L (CLPTM1 like)
- CTLA4 (cytotoxic T-lymphocyte associated protein 4)
- CTNNB1 (catenin beta 1)
- CXCL8 (C-X-C motif chemokine ligand 8)
- CYP1A1 (cytochrome P450 family 1 subfamily A member 1)
- CYP2D6 (cytochrome P450 family 2 subfamily D member 6 (gene/pseudogene))
- EGFR (epidermal growth factor receptor)
- ERCC1 (ERCC excision repair 1, endonuclease non-catalytic subunit)
- ERCC2 (ERCC excision repair 2, TFIIH core complex helicase subunit)
- ERCC6 (ERCC excision repair 6, chromatin remodeling factor)
- EXOC2 (exocyst complex component 2)
- FAS (Fas cell surface death receptor)
- FASLG (Fas ligand)
- FGFR2 (fibroblast growth factor receptor 2)
- FGFR4 (fibroblast growth factor receptor 4)
- FLG (filaggrin)
- GC (GC vitamin D binding protein)
- GLI1 (GLI family zinc finger 1)
- GPX1 (glutathione peroxidase 1)
- GSTA4 (glutathione S-transferase alpha 4)
- GSTM1 (glutathione S-transferase mu 1)
- GSTM3 (glutathione S-transferase mu 3)
- GSTO2 (glutathione S-transferase omega 2)
- GSTP1 (glutathione S-transferase pi 1)
- GSTT1 (glutathione S-transferase theta 1)
- HAL (histidine ammonia-lyase)
- HERC2 (HECT and RLD domain containing E3 ubiquitin protein ligase 2)
- HFE (homeostatic iron regulator)
- HLA-DRA (major histocompatibility complex, class II, DR alpha)
- HLA-DRB1 (major histocompatibility complex, class II, DR beta 1)
- IFNG (interferon gamma)
- IHH (Indian hedgehog signaling molecule)
- IL10 (interleukin 10)
- IL12A (interleukin 12A)
- IL1A (interleukin 1 alpha)
- IL1B (interleukin 1 beta)
- IL1RN (interleukin 1 receptor antagonist)
- IL2 (interleukin 2)
- IL4 (interleukin 4)
- IL6 (interleukin 6)
- IRF4 (interferon regulatory factor 4)
- KITLG (KIT ligand)
- KLF14 (KLF transcription factor 14)
- KRT5 (keratin 5)
- LIG4 (DNA ligase 4)
- MC1R (melanocortin 1 receptor)
- MDM2 (MDM2 proto-oncogene)
- MIR146A (microRNA 146a)
- MMP3 (matrix metallopeptidase 3)
- MMP8 (matrix metallopeptidase 8)
- MMP9 (matrix metallopeptidase 9)
- MTHFR (methylenetetrahydrofolate reductase)
- MYCL (MYCL proto-oncogene, bHLH transcription factor)
- NBN (nibrin)
- OCA2 (OCA2 melanosomal transmembrane protein)
- PADI4 (peptidyl arginine deiminase 4)
- PADI6 (peptidyl arginine deiminase 6)
- POLR1G (RNA polymerase I subunit G)
- POMC (proopiomelanocortin)
- PPARG (peroxisome proliferator activated receptor gamma)
- PTCH1 (patched 1)
- PTCH2 (patched 2)
- PTGS2 (prostaglandin-endoperoxide synthase 2)
- RCC2 (regulator of chromosome condensation 2)
- RGS22 (regulator of G protein signaling 22)
- RHOU (ras homolog family member U)
- RNASEL (ribonuclease L)
- RNH1 (ribonuclease/angiogenin inhibitor 1)
- SHH (sonic hedgehog signaling molecule)
- SLC24A4 (solute carrier family 24 member 4)
- SLC24A5 (solute carrier family 24 member 5)
- SLC45A2 (solute carrier family 45 member 2)
- SMO (smoothened, frizzled class receptor)
- SUFU (SUFU negative regulator of hedgehog signaling)
- TERT (telomerase reverse transcriptase)
- TGM3 (transglutaminase 3)
- TLR4 (toll like receptor 4)
- TLR7 (toll like receptor 7)
- TLR8 (toll like receptor 8)
- TNF (tumor necrosis factor)
- TP53 (tumor protein p53)
- TP53BP1 (tumor protein p53 binding protein 1)
- TYR (tyrosinase)
- TYRP1 (tyrosinase related protein 1)
- UBAC2 (UBA domain containing 2)
- VDR (vitamin D receptor)
- XPA (XPA, DNA damage recognition and repair factor)
- XPC (XPC complex subunit, DNA damage recognition and repair factor)
- XRCC1 (X-ray repair cross complementing 1)
- XRCC2 (X-ray repair cross complementing 2)
- XRCC3 (X-ray repair cross complementing 3)
